Organism: Macaca mulatta
Source: Gene Ontology annotations
Aspect: cellular component
Evidence codes: IBA biological aspect of ancestor; IEA electronic annotation

Genes annotated directly (3):
- F6PXT8: is active in, IBA | located in, IEA
- DST (dystonin): located in, IEA | is active in, IBA
- PLEC (plectin): located in, IEA | is active in, IBA; IEA

Genes annotated directly: located in, IEA (4):
- COL17A1 (collagen type XVII alpha 1 chain)
- ERBIN (erbb2 interacting protein)
- ITGA6 (integrin subunit alpha 6)
- ITGB4 (integrin subunit beta 4)

GO term: hemidesmosome
A cell-substrate junction (attachment structure) found in epithelial cells that links intermediate filaments to extracellular matrices via transmembrane complexes. In vertebrates, hemidesmosomes mediate contact between the basal side of epithelial cells and the basal lamina. In C. elegans, hemidesmosomes connect epithelial cells to distinct extracellular matrices on both the apical and basal cell surfaces.
Identifier: GO:0030056
Parent terms: is a cell-substrate junction
